CCDC69 (Homo sapiens): relations recorded in curated interaction databases

CCDC69 interacts with ACO1 (IntAct/BioGRID) [PMID 23414517]; ACTA1 (BioGRID) [PMID 33961781]; ASH2L (BioGRID) [PMID 28514442]; CLTCL1 (BioGRID) [PMID 28514442, 33961781]; EPDR1 (BioGRID) [PMID 28514442]; GGPS1 (BioGRID) [PMID 28514442, 33961781]; GRN (BioGRID) [PMID 28514442, 33961781]; LONP1 (BioGRID) [PMID 33961781]; MAP3K1 (BioGRID) [PMID 25260751]; MAP3K20 (IntAct/BioGRID) [PMID 21900206]; MMADHC (BioGRID) [PMID 28514442, 33961781]; MTA2 (BioGRID) [PMID 28514442, 33961781]; MYH2 (BioGRID) [PMID 33961781]; MYH7 (BioGRID) [PMID 33961781]; MYH8 (BioGRID) [PMID 33961781]; MYL1 (BioGRID) [PMID 33961781]; NUDT8 (BioGRID) [PMID 28514442, 33961781]; PM20D2 (BioGRID) [PMID 33961781]; PMPCA (BioGRID) [PMID 28514442]; PMPCB (BioGRID) [PMID 28514442, 33961781]; PSMA3 (BioGRID) [PMID 25416956]; PSME3 (BioGRID) [PMID 28514442, 33961781]; PSME3IP1 (BioGRID) [PMID 28514442, 33961781]; PSMG3 (BioGRID) [PMID 28514442, 33961781]; PSMG4 (BioGRID) [PMID 28514442, 33961781].
CCDC69 interacts with RMI1 (BioGRID) [PMID 28514442, 33961781]; RMI2 (BioGRID) [PMID 28514442, 33961781]; SMURF1 (BioGRID) [PMID 20804422]; TOP3A (BioGRID) [PMID 28514442, 33961781]; UBA1 (IntAct) [PMID 25260751]; UBE2N (IntAct) [PMID 25260751]; UBE2V1 (IntAct) [PMID 25260751].